OR2T10 (Homo sapiens): relations recorded in curated interaction databases

OR2T10 interacts with HRAS (BioGRID) [PMID 33961781]; LETM1 (BioGRID) [PMID 33961781]; RAP1A (BioGRID) [PMID 33961781].